Transcription factor: ZNF71 (zinc finger protein 71)
Species: Homo sapiens
Database: ChEA3 tissue library, fibroblast
Content: genes co-expressed with the factor in samples of this tissue

Co-expressed genes (300):
RPL19P18, AC108059.1, MED28P4, IQCH, RP13-235E23.1, AP000349.1, AP000349.2, SUMO2P5, HINT1P1, RP4-785J1.1, RP11-831F12.4, HIGD1AP5, SOCS5P4, MYO5BP3, EEPD1, RPL38P4, ACTG1P18, RPL7AP12, RP11-175E9.2, GSTA3, TZMP1, RP11-390P2.2, EIF3KP3, NEXMIF, IFNA5,
SDAD1P1, SNRPGP6, RP11-428P16.3, COMMD5, KLHDC8B, CTD-2024I7.1, AC104532.2, RBM4, ZNF511, CHCHD2P5, GABRR1, SLC25A38, RP11-274B21.5, RP11-54O7.10, BAD, RP11-373E16.1, ANTXRL, SLC67A1-AS, SCAND1, FHL3, RP11-26J3.4, DEFB109D, VPS51, RXFP1, RP11-59K5.1,
ASPDH, AC015977.5, MTMR14, RPL37P3, IP6K2, PIAS4, PNMA5, SLC39A3, RP11-155G15.3, RPL17P1, TRAPPC5, UBE2J2, FAM185BP, OR7E128P, TSEN34, TRIM11, ASS1P1, NDUFA9, TBC1D10A, C4orf17, RP11-108B14.1, SLC35H1, KCNE5, RPUSD1, ZC4H2,
LINC00328-2P, ZNF558, RP4-728D4.3, RPL36AP48, PNPLA4, KALRN, SELENOH, ABHD16A, RP11-50D9.4, RP11-237P21.1, DGCR6L, CDS2, TBCC, FAM131B, PSD, EMC8, VPS72, STPG2, FBXO21, NUBP2, TP53RK, SETP9, RPS19BP1, DTX4, GFER,
ALKBH7, PRDM9, BP-2168N6.1, PUSL1, ARFIP2, MAPRE1P1, HMGB3P14, CFAP410, SOWAHA, TP53I3, RPL17P45, AKIRIN1P2, E4F1, ZNF846, OVGP1, UBTD1, CCDC28B, PGAM1P9, RABEPK, UQCRC1, HAUS4P1, NAPRT, RPL23AP89, ZNF576, HSD17B10,
C15orf61, ZNF256, RPL36P18, BANF1P4, ABCA1, MTND2P38, RP1-206D15.5, IMPG1, MRPL28, AC007256.5, PIN1, ESS2, HNRNPA1P19, CDC34, SMIM9, COPE, POLR2E, CEP57, RIOK3P1, EHMT2, IFT43, UBB, RRAGB, PLD3, PTRH1,
RP11-667K14.8, RP1-292L20.2, ZNF555, RNF166, TUSC2, RP11-690D19.4, RP11-629F19.1, PYHIN5P, OR7E122P, COL11A2, RPS7P12, PHAF1, SUPV3L1, MTCL3, ATP5MC3, CLTA, GPX4, RNF114, PSMD8, GUK1, ATP5PBP6, ROMO1, DEDD2, CCDC106, ATP5F1A,
SDHDP6, NARF, BORCS6, RP11-234P3.4, AEN, XXBAC-B444P24.10, GET3, OST4, TTC36, SPTA1, ZNF736P3Y, RP11-293K19.1, NFKBIL1, CYC1, SMC4P1, RP11-264F23.1, TBCB, PCBP2P1, BLOC1S4, MRPS30, LYPD1, TNIP2, ATG4D, RP11-51L5.7, CLCN4,
NUDT14, TSSC4, EIF2B2, CBX8, CDC14A, PDLIM4, UQCRQ, DOLK, TIMM13, PRSS33, SEMA6D, UQCR11, AC016724.6, JMJD6, ARPIN-AP3S2, GALNTL6, RP11-295P22.4, POMT1, CFAP47, UQCRFS1, RP11-12A20.4, CTD-2012J19.2, ATG101, RP11-129H15.1, MRPL2,
SETP15, DUTP6, CHIC2, PELO, UBTFL5, DNPH1, BBS4, RP3-405J10.2, FZD9, STOML2, BBLN, PHLDA2, CTD-3236F5.1, PRDX5, OR7E117P, ZNF80, RAB9A, POLR3C, AC092570.4, AC006116.22, MPST, LRRC8E, C20orf96, CAP2P1, SAP30BP,
AC007386.3, CHLSN, RIMBP2, RP11-38G5.3, SLC66A1, RP11-399N22.3, FOXR1, PLK2, MSRA, FAM194C, RABAC1, ZNF263, RP11-681L4.2, RTKN, SPACA4, SIRT7, CACFD1, ARSL, ARL6, CFHR4, RP11-157L3.10, ZKSCAN4, MPG, YIF1A, SNRNP25,
GALNT11, JMJD4, LIMD2, SPATA2L, POLR2I, FBXL15, TVP23A, RP11-63P12.2, RALYL, ZNRD2, NRBF2P5, MRPS34, OVCA2, TRIM61, BX004987.1, DPEP2, ROGDI, DOHH, CTC-444N24.9, FAHD1, CADM1, CARD16, H2BC19P, SIRT2, RP11-144C9.1
